Transcription factor: TERB1 (telomere repeat binding bouquet formation protein 1)
Species: Homo sapiens
Database: ChEA3 tissue library, lung
Content: genes co-expressed with the factor in samples of this tissue

Co-expressed genes (300):
KRT42P, KCNA7, CCL28, GFRAL, CTD-3006G17.2, CDH18, RP11-298A10.1, NOTO, ZNF716, ZIK1P1, ADAM1B, PMP2, WHAMM, RP11-744K17.8, MAP1LC3C, B3GALT1, MED15P9, RP11-551L14.4, RP11-775L16.1, DEFB133, ZNF736P1Y, RP11-97F8.1, AC080002.1, RP11-585K6.2, SMCO1,
RPS3P1, CTD-2542C24.2, CYP4F30P, AC007325.1, RP11-113K21.1, AC027612.1, SLC17A7, HSPE1P2, XRCC6P1, CCDC158, AC007387.2, AC066692.3, TRMT112P1, DGKB, NR1I3, RPL23AP17, TERB2, CTD-2623N2.3, RP5-882O7.1, RP11-738O11.13, CA6, RP11-606M12.1, GPR26, SLC10A1, RPL29P12,
FTLP10, ATP1A4, ZNF20, EVX2, SLC22A24, BNIP3P28, MS4A5, ZNF208, HMGB1P8, ARHGAP42P5, CH17-333M13.1, PTCHD3P2, ZNF157, AC073551.1, RPL23AP15, NECTIN4-AS1, RP11-485M7.1, IGHVII-23-1, RP11-466F5.6, PLEKHD1, RPL23AP61, CFAP107, MYOM3, RMC1, OFD1P6Y,
LEP, MDS2, MRLN, CA5A, DRAXIN, RP13-580B18.1, RPL32P33, MYL10, C2orf81, PRSS40A, PPP5D1P, TPO, ADIPOQ, RP11-231P20.2, TMEM105, DMC1, RP11-156G14.6, CTD-2521M24.4, LAIR2, RP5-1174J21.1, COX4I1P2, FRMD1, RP13-198D9.4, RPL21P17, UBE2Q2P2,
CCNB3P1, PCDHA9, ZKSCAN3, RP11-111M22.2, SHISAL2A, RGS9, OPRD1, MGAT4EP, ARHGDIG, XKR5, USP9YP3, PNLIPRP1, RP11-114G11.3, A1BG, LCE1A, ZBTB8A, KCTD19, SLC19A4P, SERPINA10, UNC119, ZNF583, RPL23AP41, GUSBP5, CTD-2036J7.1, ANKLE1,
CTD-3092A11.1, KLF2P1, CDH8, ADAM29, LRRC57, SLC13A5, DHODH, IGKV1D-42, CTD-2547L16.3, CACNG1, ZNF527, CABP1, PRR23C, ZNF766, AC004967.7, GFOD2, CRACR2A, ZNF99, AC073072.1, RP11-760D2.13, MPST, RP11-307A17.2, MCF2, NOS1, PLA2G2D,
AC073072.7, ZNF506, SLC36A2, ZKSCAN7, GUSBP3, VMAC, SLC7A14, EEF1GP3, ZNF169, C8orf74, NANOGP1, ABRAXAS1, NIBAN3, GOLGA6L1, C17orf75, AC131263.1, STK33P1, RP3-369A17.2, RP11-286N22.8, PIWIL1, RP11-1094M14.1, GOLGA8IP, GRIN2B, MTND2P12, TPH2,
CHRNA7, GALR1, ARL5C, LIPT1, GOLGA6L22, ZNF383, CHST6, SCN11A, ZBTB3, AL353662.1, CTB-167G5.6, CATSPERG, CFAP96, GRID1, RP11-630I5.1, SLC26A8, ZNF713, LYRM4, GRK4, CARF, KCNK6, ZNF674, RPS8P6, CYP1A2, HNRNPA1P4,
RP11-307O1.1, MORN3, ZNF273, RP11-218F4.2, BNIP3P37, WDR17, AC004824.1, AC004824.2, IYD, RP11-548B3.3, LPO, MTND4P30, RP1-274L7.4, RP11-544A12.5, LRMDA, ZNF382, ARIH2OS, ZNF765, CTC-281F24.3, SLC51A, CYP27C1, INSYN1, SLC24A2, RAD51D, NANOG,
FLG2, TRIM61, GSDMA, KIF6, TRIM73, C2orf92, MT2P1, MRPS17P1, XKR4, RP11-289I10.2, SLC23A3, VSTM2B, PNPLA1, MKRN2OS, ASMT, FRRS1L, C1orf167, PCDH11X, LPAL2, RP11-382D8.5, ZNF568, SFXN2, TAS2R13, ZNF557, PDE4C,
AC087163.2, CDH12, KCNMB3, ZNF461, ZNF665, NPFFR1, USHBP1, HRG, ZNF16, KCNV1, FNBP1P1, PRLHR, PDE6B, KRT17P5, TSPYL3, ZC3H8, PRDM5, AC010886.2, PPP1R3G, RILPL2, FAM78B, HGFAC, MYT1L, RDM1, PKD1L2,
AL596220.1, MROH7, AC013474.4, RASGRP3, DNAJC18, AC008280.1, LRRC3, AL358852.1, SLC4A5, MCF2L2, SEPTIN14, KIAA2012, CIMIP5, RP11-339B9.1, GPR82, ZNF639, TPM4P1, ZNF844, ZSCAN22, ZNF556, BEAN1, ZNF788P, EIF3EP2, PPHLN1, RP1-140K8.2
